microRNA set: RPS15AP10
Species: Homo sapiens
Database: miEAA, NPInter mature

microRNAs (2):
hsa-miR-16-1-3p hsa-miR-196b-3p
